# VB3

Organism: Caenorhabditis elegans
Source: Alliance of Genome Resources curated wild-type expression

Ventral cord motor neuron, innervates ventral body muscles

Genes expressed here (37):
- ace-2 (Carboxylic ester hydrolase): (Nematoda Life Stage, in situ reporter) PMID:26705699
- acr-2 (Acetylcholine receptor subunit beta-type acr-2): (Nematoda Life Stage, in situ reporter) PMID:33378642
- acr-5 (Acetylcholine receptor subunit alpha-type acr-5): (Nematoda Life Stage, in situ reporter) PMID:33378642
- bnc-1 (Basonuclin zinc finger protein homolog): (adult Ce, expression assay) PMID:28677525; (larva Ce, expression assay) PMID:28677525
- ceh-100 (Homeobox domain-containing protein): (L4 larva Ce, expression assay) PMID:32814896
- ceh-12 (Homeobox domain-containing protein;Homeobox protein ceh-12): (L4 larva Ce, in situ reporter) PMID:32814896; (Nematoda Life Stage, in situ reporter) PMID:17289921
- ceh-13 (Homeobox protein ceh-13): (L4 larva Ce, in situ reporter) PMID:32814896
- ceh-18 (Homeobox protein ceh-18;POU domain protein): (L4 larva Ce, in situ reporter) PMID:32814896
- ceh-20 (Homeobox protein ceh-20): (L4 larva Ce, expression assay) PMID:32814896
- ceh-21 (Homeobox protein ceh-21): (L4 larva Ce, in situ reporter) PMID:32814896
- ceh-30 (Homeobox protein ceh-30): (L4 larva Ce, in situ reporter) PMID:32814896
- ceh-38 (Homeobox protein ceh-38;One cut domain family member): (L4 larva Ce, in situ reporter) PMID:32814896
- ceh-39 (Homeobox protein ceh-39): (L4 larva Ce, in situ reporter) PMID:32814896
- ceh-41 (Homeobox domain-containing protein): (L4 larva Ce, in situ reporter) PMID:32814896
- ceh-44 (Homeobox protein cut-like ceh-44): (L4 larva Ce, expression assay) PMID:32814896
- ceh-48 (One cut domain family member): (L4 larva Ce, in situ reporter) PMID:32814896
- ceh-58 (Homeobox domain-containing protein): (L4 larva Ce, expression assay) PMID:32814896
- ceh-74 (Homeobox domain-containing protein): (L4 larva Ce, in situ reporter) PMID:32814896
- ceh-82 (Homeobox domain-containing protein): (L4 larva Ce, in situ reporter) PMID:32814896
- ceh-88 (Homeobox domain-containing protein): (L4 larva Ce, in situ reporter) PMID:32814896
- ceh-89 (Homeodomain-only protein): (L4 larva Ce, expression assay) PMID:32814896
- cfi-1 (AT-rich interactive domain-containing protein cfi-1): (larva Ce, in situ reporter) PMID:28677525; (adult Ce, in situ reporter) PMID:28677525
- cho-1 (High-affinity choline transporter 1): (Nematoda Life Stage, in situ reporter) PMID:26705699
- dbl-1 (Protein dbl-1): (Nematoda Life Stage, in situ reporter) PMID:9847238
- del-1 (Amiloride-sensitive sodium channel subunit alpha;Degenerin del-1): (L4 larva Ce, in situ reporter) PMID:28677525; (L3 larva Ce, in situ reporter) PMID:28677525; 2 more
- exc-7 (RRM domain-containing protein): (Nematoda Life Stage, immunohistochemistry) PMID:10403820; (newly molted young adult hermaphrodite Ce, expression assay) PMID:32550450
- flp-3 (TPLGTMRF-amide): (dauer larva Ce, in situ reporter) PMID:33378642
- lin-39 (Homeobox protein lin-39): (Nematoda Life Stage, expression assay) PMID:31902393
- lin-41 (Protein lin-41): (Nematoda Life Stage, expression assay) PMID:35622497
- mab-5 (Homeobox protein mab-5): (L4 larva Ce, in situ reporter) PMID:32814896
- nsy-7 (Transcription factor nsy-7): (L4 larva Ce, in situ reporter) PMID:32814896
- pag-3 (Zinc finger protein GFI1 homolog pag-3): (Nematoda Life Stage, in situ reporter) PMID:9169852; (Nematoda Life Stage, immunohistochemistry) PMID:11923211
- unc-17 (Vesicular acetylcholine transporter unc-17): (Nematoda Life Stage, in situ reporter) PMID:26705699
- unc-6 (Netrin unc-6): (Nematoda Life Stage, in situ reporter) PMID:8562088
- unc-62 (Homeobox protein unc-62): (L4 larva Ce, in situ reporter) PMID:32814896
- vab-3 (Paired box protein 6 homolog): (L4 larva Ce, in situ reporter) PMID:32814896
- zfh-2 (Zinc Finger and Homeobox;Zinc finger homeobox protein 4;Zinc finger protein): (L4 larva Ce, expression assay) PMID:32814896

Identifier: WBbt:0004639
Parent terms: is a ventral cord neuron; is a VB neuron
